Organism: Homo sapiens
Source: Enrichr library Orphanet Augmented 2021
Set type: genes associated with a disease
Resource: http://www.orphadata.org/

Genes (101):
KTI12, RAN, BYSL, RPUSD2, PIGW, NOLC1, NUDCD1, ABCE1, DARS2, RRP9, NDC1, ZBTB9, PDCD2L, NOL11, PRPF4, POLR1E, CCT6A, MAIP1, INTS14, RCC1, DPH2, NPM3, PPAT, TSR1, MARS2,
URB2, RRS1, DNAAF2, RPP40, ZNF749, NUP188, CSTF2, TRMT61B, PDSS1, DKC1, XPO5, TFAM, PRMT5, PARS2, TMEM177, FIGNL1, WDR43, NOP2, RFWD3, PRIM1, GEMIN5, TFB2M, NARS2, PDCD11, PA2G4,
TIMM8A, AEN, POLR1B, SHMT2, SAAL1, FEN1, WDR4, RTN4IP1, DDX28, MAK16, THOC3, SMG8, POP1, ZNF202, GEMIN4, TAF5, WDCP, NIF3L1, CEP72, PPIL1, C1QBP, NOP16, GART, CCT8, CHAC2,
RFC3, YARS2, LARS2, ZBTB39, TWNK, DDX31, FASTKD3, NLE1, COX10, NSUN2, NUP205, RRP1B, CTPS1, CCT3, PCNA, METTL13, NAT10, WDR77, FASTKD4, CDC23, HASPIN, DHX9, BORA, HEATR1, NIP7,
PINX1

Gene set: Combined oxidative phosphorylation defect type 25 ORPHA:447954
